Organism: Homo sapiens
Source: miEAA, miRTarBase mature

microRNAs (2):
hsa-miR-10a-5p, hsa-miR-155-5p

microRNA set: ATG3
